growth hormone receptor activity
Bos taurus, Gene Ontology annotations

Combining with a growth hormone and transmitting the signal from one side of the membrane to the other to initiate a change in cell activity.

Identifier: GO:0004903
Parent terms: is a cytokine receptor activity
Aspect: molecular function
Evidence codes: IBA biological aspect of ancestor; IEA electronic annotation

Genes annotated directly (2):
- GHR (growth hormone receptor): enables, IEA; IBA
- CSF2RA (colony stimulating factor 2 receptor subunit alpha): enables, IBA
